Disease: West Nile encephalitis
Species: Mus musculus
Database: Rat Genome Database disease ontology annotations
Description: A viral infectious disease that results in inflammation located in brain, has material basis in West Nile virus (Orthoflavivirus nilense), which is transmitted by Culex, Aedes, or Anopheles species of mosquitoes. The infection has symptom high fever, has symptom headache, has symptom neck stiffness, has symptom stupor, has symptom disorientation, has symptom coma, has symptom tremors, has symptom convulsions, has symptom muscle weakness, has symptom vision loss, has symptom numbness, and has symptom paralysis.
Identifier: DOID:2365
Synonyms: West Nile fever encephalitis; West Nile fever with encephalitis
Parent terms: is a West Nile fever
Evidence codes: IEP expression pattern; IMP mutant phenotype

Genes annotated directly (6):
- Ifih1 (interferon induced with helicase C domain 1): IEP PMID:24173226
- Lcn2 (lipocalin 2): IEP PMID:24173226
- Rigi (RNA sensor RIG-I): IEP PMID:24173226
- Rnasel (ribonuclease L (2', 5'-oligoisoadenylate synthetase-dependent)): disease progression, IMP PMID:16809306
- Sting1 (stimulator of interferon response cGAMP interactor 1): severity, IMP PMID:31415679
- Tlr3 (toll-like receptor 3): IEP PMID:24173226
